somatic diversification of immunoglobulins
Macaca mulatta, Gene Ontology annotations

The somatic process that results in the generation of sequence diversity of immunoglobulins.

Identifier: GO:0016445
Synonyms: somatic diversification of antibodies
Parent terms: is a somatic diversification of immune receptors; part of immunoglobulin production
Child terms with annotated genes: somatic diversification of immunoglobulins involved in immune response (8); somatic hypermutation of immunoglobulin genes (8); somatic recombination of immunoglobulin gene segments (18)
Aspect: biological process
Evidence codes: IEA electronic annotation

Genes annotated directly (2):
- CTNNBL1 (catenin beta like 1): involved in, IEA
- AICDA (activation induced cytidine deaminase): involved in, IEA

Further genes annotated to more specific terms (25):
- CD40LG (CD40 ligand)
- SMC4 (structural maintenance of chromosomes 4)
- MCM3AP (minichromosome maintenance complex component 3 associated protein)
- MSH3 (mutS homolog 3)
- SAMHD1 (SAM and HD domain containing deoxynucleoside triphosphate triphosphohydrolase 1)
- NHEJ1 (non-homologous end joining factor 1)
- TCF3 (transcription factor 3)
- BATF (basic leucine zipper ATF-like transcription factor)
- MSH2 (mutS homolog 2)
- SANBR (SANT and BTB domain regulator of CSR)
- PCYT1A (phosphate cytidylyltransferase 1A, choline)
- EXOSC3 (exosome component 3)
- PMS2 (PMS1 homolog 2, mismatch repair system component)
- SMC2 (structural maintenance of chromosomes 2)
- HMCES (5-hydroxymethylcytosine binding, ES cell specific)
- REV1 (REV1 DNA directed polymerase)
- LIG4 (DNA ligase 4)
- NXPE3 (neurexophilin and PC-esterase domain family member 3)
- CYREN (cell cycle regulator of NHEJ)
- POLQ (DNA polymerase theta)
- XRCC4 (X-ray repair cross complementing 4)
- NBN (nibrin)
- YY1 (YY1 transcription factor)
- PRKDC (protein kinase, DNA-activated, catalytic subunit)
- MLH1 (mutL homolog 1)
